# monoatomic cation transmembrane transporter activity

Organism: Drosophila melanogaster
Source: Gene Ontology annotations
Aspect: molecular function
Further genes annotated only to more specific terms: 335
Evidence codes: IEA electronic annotation; ISS sequence or structural similarity

Enables the transfer of cation from one side of a membrane to the other.

Genes annotated directly (1):
- CG6878 (uncharacterized protein): enables, ISS

Genes annotated directly: enables, IEA (12):
- CG33181 (uncharacterized protein)
- CG42638 (uncharacterized protein)
- Ncc69 (sodium chloride cotransporter 69)
- Trpm (Transient receptor potential cation channel, subfamily M)
- Trpml (Transient receptor potential cation channel, mucolipin)
- ZnT33D (Zinc transporter 33D)
- ZnT35C (Zinc transporter 35C)
- ZnT41F (Zinc transporter 41F)
- ZnT49B (Zinc transporter 49B)
- ZnT63C (Zinc transporter 63C)
- ZnT77C (Zinc transporter 77C)
- ZnT86D (Zinc transporter 86D)

Identifier: GO:0008324
Synonyms: transmembrane cation transporter activity
Parent terms: is a monoatomic ion transmembrane transporter activity
Child terms with annotated genes: monoatomic cation channel activity (183); proton transmembrane transporter activity (106); solute:monoatomic cation symporter activity (51); ATPase-coupled monoatomic cation transmembrane transporter activity (40); monoatomic cation efflux transmembrane transporter activity (3); metal ion transmembrane transporter activity (219); amino acid:monoatomic cation antiporter activity (5)
